neuronal-glial interaction involved in hindbrain glial-mediated radial cell migration
Mus musculus, Gene Ontology annotations

The changes in adhesion between a neuronal cell and a glial cell as a component of the process of hindbrain glial-mediated radial cell migration.

Identifier: GO:0021944
Parent terms: is a cell-cell adhesion; part of hindbrain radial glia guided cell migration
Aspect: biological process
Evidence codes: IMP mutant phenotype

Genes annotated directly (1):
- Atp1b2 (ATPase, Na+/K+ transporting, beta 2 polypeptide): acts upstream of or within, IMP (occurs in Bergmann glial cell; results in movement of cerebellar granule cell; occurs in cerebellum) PMID:2438288
